# protein localization to mitochondrion

Organism: Homo sapiens
Source: Harmonizome dataset GO Biological Process Annotations 2015
Set type: biological process

A process in which a protein is transported to, or maintained in, a location within the mitochondrion. (Gene Ontology, GO_0070585)

Genes (59):
- AIP (AHR interacting HSP90 co-chaperone)
- BID (BH3 interacting domain death agonist)
- CHCHD4 (coiled-coil-helix-coiled-coil-helix domain containing 4)
- DNAJA1 (DnaJ heat shock protein family (Hsp40) member A1)
- DNAJC19 (DnaJ heat shock protein family (Hsp40) member C19)
- DNLZ (DNL-type zinc finger)
- DNM1L (dynamin 1L)
- FBXO7 (F-box protein 7)
- FIS1 (fission, mitochondrial 1)
- GDAP1 (ganglioside induced differentiation associated protein 1)
- GFER (growth factor, augmenter of liver regeneration)
- GRPEL1 (GrpE like 1, mitochondrial)
- GRPEL2 (GrpE like 2, mitochondrial)
- HSP90AA1 (heat shock protein 90 alpha family class A member 1)
- HSPA4 (heat shock protein family A (Hsp70) member 4)
- HSPA9 (heat shock protein family A (Hsp70) member 9)
- LRRK2 (leucine rich repeat kinase 2)
- MAPK9 (mitogen-activated protein kinase 9)
- MARCHF5 (membrane associated ring-CH-type finger 5)
- MFF (mitochondrial fission factor)
- MFN2 (mitofusin 2)
- MGARP (mitochondria localized glutamic acid rich protein)
- MTCH2 (mitochondrial carrier 2)
- MTERF4 (mitochondrial transcription termination factor 4)
- MTX1 (metaxin 1)
- MTX2 (metaxin 2)
- MTX3 (metaxin 3)
- NDUFA13 (NADH:ubiquinone oxidoreductase subunit A13)
- PAM16 (presequence translocase associated motor 16)
- PDE2A (phosphodiesterase 2A)
- PMPCA (peptidase, mitochondrial processing subunit alpha)
- PMPCB (peptidase, mitochondrial processing subunit beta)
- PRKN (parkin RBR E3 ubiquitin protein ligase)
- SAMM50 (SAMM50 sorting and assembly machinery component)
- SLC25A6 (solute carrier family 25 member 6)
- TIMM10 (translocase of inner mitochondrial membrane 10)
- TIMM10B (translocase of inner mitochondrial membrane 10B)
- TIMM13 (translocase of inner mitochondrial membrane 13)
- TIMM17A (translocase of inner mitochondrial membrane 17A)
- TIMM17B (translocase of inner mitochondrial membrane 17B)
- TIMM21 (translocase of inner mitochondrial membrane 21)
- TIMM22 (translocase of inner mitochondrial membrane 22)
- TIMM23 (translocase of inner mitochondrial membrane 23)
- TIMM44 (translocase of inner mitochondrial membrane 44)
- TIMM50 (translocase of inner mitochondrial membrane 50)
- TIMM8A (translocase of inner mitochondrial membrane 8A)
- TIMM8B (translocase of inner mitochondrial membrane 8 homolog B)
- TIMM9 (translocase of inner mitochondrial membrane 9)
- TOMM20 (translocase of outer mitochondrial membrane 20)
- TOMM22 (translocase of outer mitochondrial membrane 22)
- TOMM34 (translocase of outer mitochondrial membrane 34)
- TOMM40 (translocase of outer mitochondrial membrane 40)
- TOMM5 (translocase of outer mitochondrial membrane 5)
- TOMM6 (translocase of outer mitochondrial membrane 6)
- TOMM7 (translocase of outer mitochondrial membrane 7)
- TOMM70 (translocase of outer mitochondrial membrane 70)
- TRNT1 (tRNA nucleotidyl transferase 1)
- TSPO (translocator protein)
- YWHAZ (tyrosine 3-monooxygenase/tryptophan 5-monooxygenase activation protein zeta)

Link: http://amigo.geneontology.org/amigo/term/GO:0070585
